GO term: mCRD-mediated mRNA stability complex
Species: Xenopus tropicalis
Database: Gene Ontology annotations
Description: A protein complex that binds to, and promotes stabilization of, mRNA molecules containing the major coding region instability determinant (mCRD) by bridging the mCRD domain and the poly(A) tail of the mRNA. In human, it consists of CSDE1, HNRPD, PABPC1, PAIP1 and SYNCRIP.
Identifier: GO:0106002
Synonyms: major coding region determinant of instability-mediated mRNA stability complex; major coding region instability determinant-mediated mRNA stability complex; major coding region instability determinant-poly(A)-bridging complex; major coding-region determinant of instability - poly(A) tail-bridging complex; mCRD-poly(A)-bridging complex
Parent terms: is a protein-containing complex; part of cytosol
Aspect: cellular component
Evidence codes: IBA biological aspect of ancestor

Genes annotated directly (1):
- csde1 (cold shock domain containing E1): part of, IBA
